Dickkopf-related protein 3 (DKK3)
Therapeutic Target Database, clinical trial target

Gene: DKK3
Synonyms: hDkk-3; UNQ258/PRO295; REIC; Dkk-3; Dickkopf-3
Class: Dickkopf protein
Function: DKKs play an important role in vertebrate development, where they locally inhibit Wnt regulated processes such as antero-posterior axial patterning, limb development, somitogenesis and eye formation. In the adult, Dkks are implicated in bone formation and bone disease, cancer and Alzheimer disease. Antagonizes canonical Wnt signaling by inhibiting LRP5/6 interaction with Wnt and by forming a ternary complex with the transmembrane protein KREMEN that promotes internalization of LRP5/6.

Drugs by highest clinical status
Phase 1/2: REIC gene therapy (modulator)
